epithelial cell type specification, open tracheal system (GO:0035153)
Drosophila melanogaster, FlyEnrichr library GO Biological Process 2018

Set type: genes annotated to a Gene Ontology biological process

Genes (11):
- bs (blistered)
- pnt (pointed)
- arm (armadillo)
- N (Notch)
- dpp (decapentaplegic)
- btl (breathless)
- seq (sequoia)
- Smn (survival motor neuron)
- wg (wingless)
- esg (escargot)
- pyd (polychaetoid)
